GO term: beta-catenin-TCF complex
Species: Homo sapiens
Database: Gene Ontology annotations
Description: A protein complex that contains beta-catenin and a member of the T-cell factor (TCF)/lymphoid enhancer binding factor (LEF) family of transcription factors.
Identifier: GO:1990907
Parent terms: is a RNA polymerase II transcription regulator complex
Child terms with annotated genes: beta-catenin-TCF7L2 complex (3)
Aspect: cellular component
Evidence codes: IBA biological aspect of ancestor; IDA direct assay; IEA electronic annotation; IPI physical interaction

Genes annotated directly (10):
- BCL9 (BCL9 transcription coactivator): part of, IPI with TCF4, CTNNB1 PMID:11955446; IDA PMID:28296634; IBA
- BCL9L (BCL9 like): part of, IDA PMID:28296634; IBA
- CTNNB1 (catenin beta 1): part of, IPI with BCL9, TCF4 PMID:11955446; IPI with LEF1 PMID:18936100; IPI PMID:20123964; IDA PMID:28296634; 1 more
- LDB1 (LIM domain binding 1): part of, IDA PMID:28296634
- LEF1 (lymphoid enhancer binding factor 1): part of, IPI with CTNNB1 PMID:18936100; IPI PMID:20123964; IBA
- PYGO2 (pygopus family PHD finger 2): part of, IDA PMID:28296634; IBA
- TCF4 (transcription factor 4): part of, IPI with BCL9, CTNNB1 PMID:11955446
- TLE1 (TLE family member 1, transcriptional corepressor): part of, IDA PMID:28296634
- TLE3 (TLE family member 3, transcriptional corepressor): part of, IDA PMID:28296634
- TLE4 (TLE family member 4, transcriptional corepressor): part of, IDA PMID:28296634

Genes annotated directly: part of, IBA (4):
PYGO1, TCF7, TCF7L1, TCF7L2
